Phenotype: normal origin recognition complex assembly
Species: Schizosaccharomyces pombe
Database: PomBase single-locus phenotype annotations
Description: A cellular process phenotype observed in the vegetative growth phase of the life cycle in which origin recognition complex (ORC) assembly is normal (i.e. indistinguishable from wild type).
Identifier: FYPO:0002974
Synonyms: normal ORC assembly; normal origin recognition complex assembly during vegetative growth
Parent terms: is a normal protein complex assembly during vegetative growth

Genes whose perturbation gives this phenotype (1):
- orc4 (origin recognition complex subunit Orc4): orc4(516-972) (partial_amino_acid_deletion, Not assayed or wild type, gel electrophoresis) PMID:11717425
